# spliceosomal complex assembly (GO:0000245)

Organism: Mus musculus
Source: miEAA, GO Annotations indirect mature

microRNAs (18):
- mmu-miR-743b-3p
- mmu-miR-669b-5p
- mmu-miR-17-5p
- mmu-miR-136-5p
- mmu-miR-3097-3p
- mmu-miR-590-3p
- mmu-miR-1298-5p
- mmu-miR-3071-5p
- mmu-miR-717
- mmu-miR-7b-5p
- mmu-miR-743a-3p
- mmu-miR-301b-3p
- mmu-miR-181a-5p
- mmu-miR-5119
- mmu-miR-1192
- mmu-miR-669d-5p
- mmu-miR-495-3p
- mmu-miR-297a-5p
